Organism: Homo sapiens
Source: miEAA, miRPathDB GO Biological process mature

microRNAs (2):
hsa-miR-27a-3p, hsa-miR-132-3p

microRNA set: regulation of histone H3-K14 acetylation
